# Whole Blood Male 40-49

Organism: Homo sapiens
Source: Enrichr library GTEx Tissues V8 2023
Set type: genes expressed above or below average in a tissue or tissue sample
Resource: https://gtexportal.org/home/

Up-regulated or higher (100):
ADAM8 ADGRG3 ALOX5 ALPL APBB1IP APOBR ARHGDIB ARRB2 BIN2 C19orf38 C1orf162 CD300C CD300LF CDA CEACAM4 CFP COTL1 CSF3R CST7 CXCR1 CYBA CYTH4 DOK3 EFHD2 EVI2B
FCER1G FCGR2A FCN1 FERMT3 FGD3 FGR FKBP8 FPR1 FRAT2 FUT7 GMFG GMIP GPSM3 GRK6 GYPC HBA2 HCK HCLS1 HK3 IFITM2 ITGB2 JAML LAPTM5 LILRA1 LILRA2
LILRA5 LILRA6 LILRB2 LILRB3 LIMD2 LRRC25 LSP1 LST1 LYL1 MPP1 MSRB1 MYO1F NCF2 NCF4 NFE2 NLRP12 OSCAR PLBD1 PRAM1 PSTPIP1 R3HDM4 RAC2 RASGRP4 RGS19 RHOG
RIN3 RPS6KA1 S1PR4 SELL SELPLG SH3BGRL3 SHKBP1 SIGLEC5 SIGLEC9 SIRPB1 SLC12A9 SLC25A37 SPI1 STXBP2 TBXAS1 TIPE2 TNFRSF10C TYROBP VASP VAV1 VNN2 VSIR WAS XPO6 ZDHHC18
